Organism: Homo sapiens
Source: Harmonizome dataset PhosphoSitePlus Substrates of Kinases
Set type: kinase
Association: substrate-kinase associations from low-throughput or high-throughput phosphoproteomics data
Measurement: association by data aggregation

Genes (2):
PDHA1 PDHA2

Gene set: PDK2
pyruvate dehydrogenase kinase, isozyme 2. This gene encodes a member of the pyruvate dehydrogenase kinase family. The encoded protein phosphorylates pyruvate dehydrogenase, down-regulating the activity of the mitochondrial pyruvate dehydrogenase complex. Overexpression of this gene may play a role in both cancer and diabetes. Alternatively spliced transcript variants encoding multiple isoforms have been observed for this gene. [provided by RefSeq, Dec 2010] (NCBI Entrez Gene Database, 5164)
Link: http://www.ncbi.nlm.nih.gov/gene/5164
